# PMC6547541-13059 2019 1713 MOESM2 ESM.xlsx-Clo UP-Unnamed 16

Organism: Homo sapiens
Source: Enrichr library Rummagene signatures
Set type: gene sets mined from supplementary tables of open-access papers
Resource: https://rummagene.com/

Labelled up (112):
- CACNB2 (calcium voltage-gated channel auxiliary subunit beta 2)
- CALY (calcyon neuron specific vesicular protein)
- CARMIL1 (capping protein regulator and myosin 1 linker 1)
- CARMIL2 (capping protein regulator and myosin 1 linker 2)
- DEFB1 (defensin beta 1)
- DLG4 (discs large MAGUK scaffold protein 4)
- DSCAM (DS cell adhesion molecule)
- DYNC1I1 (dynein cytoplasmic 1 intermediate chain 1)
- EDN2 (endothelin 2)
- EEF1A2 (eukaryotic translation elongation factor 1 alpha 2)
- EIF2B2 (eukaryotic translation initiation factor 2B subunit beta)
- EPOR (erythropoietin receptor)
- FAM117A (family with sequence similarity 117 member A)
- FAM184A (family with sequence similarity 184 member A)
- FAM184B (family with sequence similarity 184 member B)
- FBLL1 (fibrillarin like rRNA 2'-O-methyltransferase 1)
- FBLN7 (fibulin 7)
- FGD2 (FYVE, RhoGEF and PH domain containing 2)
- FRMD5 (FERM domain containing 5)
- GAS1 (growth arrest specific 1)
- GAS2L3 (growth arrest specific 2 like 3)
- GRM4 (glutamate metabotropic receptor 4)
- H3-3A (H3.3 histone A)
- H3-5 (H3.5 histone)
- HAGHL (hydroxyacylglutathione hydrolase like)
- HLA-DQB1 (major histocompatibility complex, class II, DQ beta 1)
- HLA-DQB2 (major histocompatibility complex, class II, DQ beta 2)
- HSF4 (heat shock transcription factor 4)
- IFI27 (interferon alpha inducible protein 27)
- IFI27L1 (interferon alpha inducible protein 27 like 1)
- IFI27L2 (interferon alpha inducible protein 27 like 2)
- KCNJ11 (potassium inwardly rectifying channel subfamily J member 11)
- KCNN3 (potassium calcium-activated channel subfamily N member 3)
- KIF1A (kinesin family member 1A)
- KIF5A (kinesin family member 5A)
- KLHL24 (kelch like family member 24)
- LARP1 (La ribonucleoprotein 1, translational regulator)
- LHFPL5 (LHFPL tetraspan subfamily member 5)
- MAGEL2 (MAGE family member L2)
- MAN1C1 (mannosidase alpha class 1C member 1)
- MAP6 (microtubule associated protein 6)
- MAPK8IP2 (mitogen-activated protein kinase 8 interacting protein 2)
- MCM5 (minichromosome maintenance complex component 5)
- MEIS3 (Meis homeobox 3)
- MEIS3P1 (Meis homeobox 3 pseudogene 1)
- MEIS3P2 (Meis homeobox 3 pseudogene 2)
- MLXIPL (MLX interacting protein like)
- NIPAL1 (NIPA like domain containing 1)
- NOVA1 (NOVA alternative splicing regulator 1)
- NPAS3 (neuronal PAS domain protein 3)
- NR6A1 (nuclear receptor subfamily 6 group A member 1)
- NRG3 (neuregulin 3)
- OSBPL1A (oxysterol binding protein like 1A)
- OXNAD1 (oxidoreductase NAD binding domain containing 1)
- PADI3 (peptidyl arginine deiminase 3)
- PALB2 (partner and localizer of BRCA2)
- PDCL3 (phosducin like 3)
- PDXK (pyridoxal kinase)
- PDZRN3 (PDZ domain containing ring finger 3)
- PF4 (platelet factor 4)
- PF4V1 (platelet factor 4 variant 1)
- PHF1 (PHD finger protein 1)
- PKD1 (polycystin 1, transient receptor potential channel interacting)
- PNPLA7 (patatin like domain 7, lysophospholipase)
- PPFIA3 (PPFI scaffold protein A3)
- PPP1R3E (protein phosphatase 1 regulatory subunit 3E)
- PRKD1 (protein kinase D1)
- PSD (pleckstrin and Sec7 domain containing)
- RAB26 (RAB26, member RAS oncogene family)
- RAB38 (RAB38, member RAS oncogene family)
- RAP1GAP2 (RAP1 GTPase activating protein 2)
- RASSF9 (Ras association domain family member 9)
- RGS11 (regulator of G protein signaling 11)
- RGS9 (regulator of G protein signaling 9)
- RHBDL2 (rhomboid like 2)
- RIMBP2 (RIMS binding protein 2)
- RUFY3 (RUN and FYVE domain containing 3)
- SAA1 (serum amyloid A1)
- SAA2 (serum amyloid A2)
- SCHIP1 (schwannomin interacting protein 1)
- SDHB (succinate dehydrogenase complex iron sulfur subunit B)
- SH2D3C (SH2 domain containing 3C)
- SLC12A5 (solute carrier family 12 member 5)
- SLC25A5 (solute carrier family 25 member 5)
- SLC8A2 (solute carrier family 8 member A2)
- SNCG (synuclein gamma)
- SOBP (sine oculis binding protein homolog)
- SOX4 (SRY-box transcription factor 4)
- SSBP4 (single stranded DNA binding protein 4)
- STMN3 (stathmin 3)
- SV2A (synaptic vesicle glycoprotein 2A)
- SYT16 (synaptotagmin 16)
- TMEM145 (transmembrane protein 145)
- TMEM175 (transmembrane protein 175)
- TMEM63C (transmembrane protein 63C)
- TMOD1 (tropomodulin 1)
- TMPRSS4 (transmembrane serine protease 4)
- TNF (tumor necrosis factor)
- TNK2 (tyrosine kinase non receptor 2)
- TSPAN2 (tetraspanin 2)
- TTPA (alpha tocopherol transfer protein)
- TXK (TXK tyrosine kinase)
- UMPS (uridine monophosphate synthetase)
- USP2 (ubiquitin specific peptidase 2)
- VEGFB (vascular endothelial growth factor B)
- VTA1 (vesicle trafficking 1)
- VWC2L (von Willebrand factor C domain containing 2 like)
- XYLT2 (xylosyltransferase 2)
- ZFYVE21 (zinc finger FYVE-type containing 21)
- ZKSCAN3 (zinc finger with KRAB and SCAN domains 3)
- ZKSCAN4 (zinc finger with KRAB and SCAN domains 4)
- ZNF394 (zinc finger protein 394)

Study: PMC6547541
